Salvage pyrimidine ribonucleotides
Rattus norvegicus, PANTHER Pathway, Enrichment Map gene sets

Identifier: P02775
Note: members projected from human orthologs

Genes (9):
- Nme2 (NME/NM23 nucleoside diphosphate kinase 2)
- Nme3 (NME/NM23 nucleoside diphosphate kinase 3)
- Nme4 (NME/NM23 nucleoside diphosphate kinase 4)
- Uck1 (uridine-cytidine kinase 1)
- Uck2 (uridine-cytidine kinase 2)
- Uckl1 (uridine-cytidine kinase 1-like 1)
- Upp1 (uridine phosphorylase 1)
- Upp2 (uridine phosphorylase 2)
- Uprt (uracil phosphoribosyltransferase homolog)
